Organism: Danio rerio
Source: Gene Ontology annotations
Aspect: biological process
Evidence codes: IBA biological aspect of ancestor; IEA electronic annotation; ISS sequence or structural similarity

Genes annotated directly (3):
- btc: involved in, IBA; IEA
- socs5b (suppressor of cytokine signaling 5b): involved in, IEA
- garem1 (GRB2 associated regulator of MAPK1 subtype 1): involved in, ISS; IBA

Genes annotated directly: involved in, IBA (9):
erbb3a ptk2ba sack1a src epgn bcar3 si:ch73-383l1.1 tgfa abl2

GO term: epidermal growth factor receptor signaling pathway
The series of molecular signals initiated by binding of a ligand to the tyrosine kinase receptor EGFR (ERBB1) on the surface of a cell. The pathway ends with regulation of a downstream cellular process, e.g. transcription.
Identifier: GO:0007173
Synonyms: EGF receptor signaling pathway; EGF receptor signalling pathway; EGFR signaling pathway; epidermal growth factor receptor signalling pathway; ERBB1 signaling pathway; receptor tyrosine-protein kinase erbB-1 signaling pathway
Parent terms: is a ERBB signaling pathway
